GO term: rRNA (guanine-N7)-methylation
Species: Sus scrofa
Database: Gene Ontology annotations
Description: The addition of a methyl group to the N7 atom in the base portion of a guanine nucleotide residue in an rRNA molecule.
Identifier: GO:0070476
Parent terms: is a RNA (guanine-N7)-methylation; is a rRNA base methylation
Aspect: biological process
Evidence codes: IEA electronic annotation

Genes annotated directly (2):
- BUD23 (BUD23 rRNA methyltransferase and ribosome maturation factor): involved in, IEA
- TRMT112 (tRNA methyltransferase activator subunit 11-2): involved in, IEA
